positive regulation of NK T cell proliferation (GO:0051142)
Mus musculus, miEAA, GO Annotations indirect mature

microRNAs (5):
- mmu-miR-1894-5p
- mmu-miR-3473d
- mmu-miR-375-3p
- mmu-miR-505-5p
- mmu-miR-674-5p
